Organism: Caenorhabditis elegans
Source: Alliance of Genome Resources disease annotations
Evidence codes: IEA electronic annotation

Associated genes (1):
- T13H5.8 (Lipid scramblase CLPTM1L): implicated via orthology, IEA based on CLPTM1L (Hsa)

Further genes annotated to more specific terms (1):
egl-15

Disease: pharynx squamous cell carcinoma
A pharynx cancer that has material basis in squamous cells.
Identifier: DOID:0050921
Synonyms: pharyngeal squamous cell carcinoma
Parent terms: is a pharynx cancer; is a squamous cell carcinoma
Child terms with annotated genes: tonsil squamous cell carcinoma (1)
